# hair follicle neoplasm

Organism: Drosophila melanogaster
Source: Alliance of Genome Resources disease annotations
Evidence codes: IEA electronic annotation

An uncontrolled autonomous cell-proliferation originating in a hair follicle. (HPO)

Associated genes (1):
- Ras85D (Ras oncogene at 85D): implicated via orthology, IEA based on HRAS (Hsa)

Further genes annotated to more specific terms (1):
arm

Identifier: DOID:5375
Synonyms: hair matrix neoplasm; hair matrix tumour
Parent terms: is a skin benign neoplasm
Child terms with annotated genes: pilomatrixoma (1)
